Organism: Homo sapiens
Source: Harmonizome dataset HMDB Metabolites of Enzymes
Set type: metabolite
Association: protein-metabolite associations by manual literature curation
Measurement: association by literature curation

Genes (34):
- APOA1 (apolipoprotein A1)
- APOA4 (apolipoprotein A4)
- APOA5 (apolipoprotein A5)
- APOB (apolipoprotein B)
- APOC3 (apolipoprotein C3)
- APOE (apolipoprotein E)
- CD36 (CD36 molecule (CD36 blood group))
- CEL (carboxyl ester lipase)
- CES1 (carboxylesterase 1)
- CETP (cholesteryl ester transfer protein)
- CPT1A (carnitine palmitoyltransferase 1A)
- CPT1B (carnitine palmitoyltransferase 1B)
- CPT2 (carnitine palmitoyltransferase 2)
- DGAT1 (diacylglycerol O-acyltransferase 1)
- DGAT2 (diacylglycerol O-acyltransferase 2)
- LIPA (lipase A, lysosomal acid type)
- LIPC (lipase C, hepatic type)
- LIPE (lipase E, hormone sensitive type)
- LIPF (lipase F, gastric type)
- LIPG (lipase G, endothelial type)
- LPL (lipoprotein lipase)
- MGLL (monoglyceride lipase)
- MOGAT1 (monoacylglycerol O-acyltransferase 1)
- MOGAT2 (monoacylglycerol O-acyltransferase 2)
- MOGAT3 (monoacylglycerol O-acyltransferase 3)
- MTTP (microsomal triglyceride transfer protein)
- P4HB (prolyl 4-hydroxylase subunit beta)
- PLB1 (phospholipase B1)
- PNLIP (pancreatic lipase)
- PNLIPRP1 (pancreatic lipase related protein 1)
- PNLIPRP2 (pancreatic lipase related protein 2 (gene/pseudogene))
- PNPLA3 (patatin like domain 3, 1-acylglycerol-3-phosphate O-acyltransferase)
- PNPLA4 (patatin like domain 4, phospholipase and triacylglycerol lipase)
- SLC27A1 (solute carrier family 27 member 1)

Gene set: TG(18:0/14:1(9Z)/18:3(6Z,9Z,12Z))
Link: http://www.hmdb.ca/metabolites/HMDB44870
